HP_ELEVATED_CIRCULATING_GROWTH_HORMONE_CONCENTRATION
Homo sapiens, MSigDB 2026.2.Hs, Human Phenotype Ontology

Elevated circulating growth hormone concentration. Acromegaly is a condition resulting from overproduction of growth hormone by the pituitary gland in persons with closed epiphyses, and consists chiefly in the enlargement of the distal parts of the body. The circumference of the skull increases, the nose becomes broad, the tongue becomes enlarged, the facial features become coarsened, the mandible grows excessively, and the teeth become separated. The fingers and toes grow chiefly in thickness. [https://orcid.org/0000-0002-0538-4547, https://orcid.org/0000-0002-0736-9199]

Exact source: HP:0000845

Members (15):
- ABAT (4-aminobutyrate aminotransferase)
- AIP (AHR interacting HSP90 co-chaperone)
- CDH23 (cadherin related 23)
- CDKN1B (cyclin dependent kinase inhibitor 1B)
- CDKN2B (cyclin dependent kinase inhibitor 2B)
- GNAS (GNAS complex locus)
- GPR101 (G protein-coupled receptor 101)
- HPGD (15-hydroxyprostaglandin dehydrogenase)
- IGF1 (insulin like growth factor 1)
- KCNJ11 (potassium inwardly rectifying channel subfamily J member 11)
- MEN1 (menin 1)
- PDE11A (phosphodiesterase 11A)
- PMM2 (phosphomannomutase 2)
- PRKAR1A (protein kinase cAMP-dependent type I regulatory subunit alpha)
- SLCO2A1 (solute carrier organic anion transporter family member 2A1)
